Organism: Candida tropicalis MYA-3404
Source: Gene Ontology annotations
Aspect: biological process
Evidence codes: IEA electronic annotation

Genes annotated directly (1):
- UBI4 (ubiquitin): acts upstream of or within, IEA

Further genes annotated to more specific terms (7):
- MDM34 (ERMES complex subunit)
- KRE5 (Kre5p)
- HHF1 (histone)
- MDM10 (Mdm10p)
- CTRG_04850 (ERMES complex subunit)
- CTRG_00085 (ERMES complex subunit)
- HHT21 (Hht21p)

GO term: cell wall assembly
The aggregation, arrangement and bonding together of a cell wall. A cell wall is a rigid or semi-rigid envelope lying outside the cell membrane of plant, fungal, and most prokaryotic cells.
Identifier: GO:0070726
Parent terms: is a cellular component assembly; is a cell wall organization; part of cell wall biogenesis
Child terms with annotated genes: fungal-type cell wall assembly (7)
